Organism: Candida parapsilosis CDC317
Source: Gene Ontology annotations
Aspect: biological process
Evidence codes: IEA electronic annotation

Genes annotated directly (2):
- UGA11 (Uga11p): acts upstream of or within, IEA
- GAD1: acts upstream of or within, IEA

Further genes annotated to more specific terms (3):
- GDH3
- GLN1 (glutamate--ammonia ligase)
- GLT1

GO term: glutamate metabolic process
The chemical reactions and pathways involving glutamate, the anion of 2-aminopentanedioic acid.
Identifier: GO:0006536
Synonyms: glutamate metabolism; glutamic acid metabolic process; glutamic acid metabolism
Parent terms: is a amino acid metabolic process; is a dicarboxylic acid metabolic process
Child terms with annotated genes: ammonia assimilation cycle (3); L-glutamate biosynthetic process (1)
